Organism: Homo sapiens
Source: Orphanet rare diseases and associated genes

Associated genes (1):
- ADNP (activity dependent neuroprotector homeobox): disease-causing germline mutation(s), PMID:38884529

Disease: ADNP-related blepharophimosis-intellectual disability syndrome
Identifier: ORPHA:700160
Parent terms: is a Blepharophimosis-intellectual disability syndrome
